Organism: Homo sapiens
Source: miEAA, HMDD precursor

microRNAs (13):
- hsa-mir-1246
- hsa-mir-212
- hsa-mir-34a
- hsa-mir-30a
- hsa-mir-33a
- hsa-mir-21
- hsa-mir-744
- hsa-mir-122
- hsa-mir-30b
- hsa-mir-483
- hsa-mir-182
- hsa-mir-192
- hsa-mir-130a

microRNA set: Alcoholic Hepatitis
